Organism: Macaca mulatta
Source: Gene Ontology annotations
Aspect: molecular function
Evidence codes: IEA electronic annotation

Genes annotated directly: enables, IEA (5):
- B4GALT1 (beta-1,4-galactosyltransferase 1)
- B4GALT2 (beta-1,4-galactosyltransferase 2)
- B4GALT3 (beta-1,4-galactosyltransferase 3)
- B4GALT4 (beta-1,4-galactosyltransferase 4)
- B4GALT5 (beta-1,4-galactosyltransferase 5)

GO term: N-acetyllactosamine synthase activity
Catalysis of the reaction: UDP-galactose + N-acetyl-D-glucosamine = UDP + N-acetyllactosamine.
Identifier: GO:0003945
Synonyms: UDP-galactose:N-acetyl-D-glucosamine 4-beta-D-galactosyltransferase activity
Parent terms: is a UDP-galactosyltransferase activity
